# calcium ion sensor activity

Organism: Arabidopsis thaliana
Source: Gene Ontology annotations
Aspect: molecular function
Evidence codes: IDA direct assay; IGI genetic interaction

Binding to and responding, e.g. by conformational change, to changes in the cellular level of calcium ions (Ca2+).

Genes annotated directly (3):
- CIPK13 (CBL-interacting protein kinase 13): enables, IGI with CIPK18 PMID:38980916
- CML43 (calmodulin like 43): enables, IDA PMID:24102643
- CIPK18 (CBL-interacting protein kinase 18): enables, IGI with CIPK13 PMID:38980916

Identifier: GO:0061891
Parent terms: is a metal ion sensor activity
